# Meckel syndrome 10

Organism: Homo sapiens
Source: Rat Genome Database disease ontology annotations
Evidence codes: IAGP association of genotype and phenotype

A Meckel syndrome that has material basis in homozygous or compound heterozygous mutation in the B9D2 gene on chromosome 19q13.

Genes annotated directly (1):
- B9D2 (B9 domain containing 2): IAGP from OMIM; IAGP from ClinVar PMID:21763481; IAGP from ClinVar PMID:25741868; 2 more

Identifier: DOID:0061295
Synonyms: Meckel syndrome, type 10; MKS10
Parent terms: is a autosomal recessive disease; is a Joubert syndrome; is a Meckel syndrome
